Organism: Danio rerio
Source: FishEnrichr library GO Biological Process 2018
Set type: genes annotated to a Gene Ontology biological process

Genes (10):
- apoa4a (apolipoprotein A4 a)
- apoa4b
- celf1 (cugbp, Elav-like family member 1)
- nprl2 (NPR2 like, GATOR1 complex subunit)
- rnf152 (ring finger protein 152)
- sh3bp4a (SH3-domain binding protein 4a)
- si:dkey-7f3
- supv3l1 (SUV3-like helicase)
- uqcc2 (ubiquinol-cytochrome c reductase complex assembly factor 2)
- zgc:162608 (zgc:162608)

Gene set: positive regulation of cellular catabolic process (GO:0031331)
